Organism: Homo sapiens
Source: Enrichr library Jensen TISSUES
Set type: genes or proteins expressed in a tissue or cell type
Resource: http://tissues.jensenlab.org/

Genes (13):
- AGPAT4 (1-acylglycerol-3-phosphate O-acyltransferase 4)
- AGPAT5 (1-acylglycerol-3-phosphate O-acyltransferase 5)
- AMY2B (amylase alpha 2B)
- DCAF7 (DDB1 and CUL4 associated factor 7)
- MXD3 (MAX dimerization protein 3)
- NOLC1 (nucleolar and coiled-body phosphoprotein 1)
- NOTUM (notum, palmitoleoyl-protein carboxylesterase)
- RAB28 (RAB28, member RAS oncogene family)
- RNASE13 (ribonuclease A family member 13 (inactive))
- TIMM17A (translocase of inner mitochondrial membrane 17A)
- WFDC12 (WAP four-disulfide core domain 12)
- WFDC5 (WAP four-disulfide core domain 5)
- YWHAB (tyrosine 3-monooxygenase/tryptophan 5-monooxygenase activation protein beta)

Set: Scutellum
